Organism: Homo sapiens
Source: Probes & Drugs

Targets (9):
- FTL (ferritin light chain): biochemical pActivity 4.3
- HTT (huntingtin): biochemical pActivity 4.8
- KMT2A (lysine methyltransferase 2A): biochemical pActivity 5.3
- KDM4E (lysine demethylase 4E): biochemical pActivity 4.4
- FFP: biochemical pActivity 4.7
- MAPT (microtubule associated protein tau): biochemical pActivity 4.5
- POLB (DNA polymerase beta): biochemical pActivity 4.0
- MEN1 (menin 1): biochemical pActivity 5.3
- ALDH1A1 (aldehyde dehydrogenase 1 family member A1): biochemical pActivity 4.4

Compound: WAY-304108
